# Dinoflagellate sulcus

Organism: Homo sapiens
Source: Enrichr library Jensen COMPARTMENTS
Set type: proteins located in a subcellular compartment
Resource: http://compartments.jensenlab.org/

Genes (24):
- ALPP (alkaline phosphatase, placental)
- ALX3 (ALX homeobox 3)
- ANO1 (anoctamin 1)
- ATP12A (ATPase H+/K+ transporting non-gastric alpha2 subunit)
- ATP4A (ATPase H+/K+ transporting subunit alpha)
- CD207 (CD207 molecule)
- CENPA (centromere protein A)
- CTRL (chymotrypsin like)
- DCXR (dicarbonyl and L-xylulose reductase)
- DICER1 (dicer 1, ribonuclease III)
- DLX3 (distal-less homeobox 3)
- EFNB1 (ephrin B1)
- FOXN1 (forkhead box N1)
- HR (HR lysine demethylase and nuclear receptor corepressor)
- KCNH1 (potassium voltage-gated channel subfamily H member 1)
- KRT74 (keratin 74)
- NOTCH1 (notch receptor 1)
- NPAT (nuclear protein, coactivator of histone transcription)
- PLCD1 (phospholipase C delta 1)
- RDH11 (retinol dehydrogenase 11)
- RHNO1 (RAD9-HUS1-RAD1 interacting nuclear orphan 1)
- TCFL5 (transcription factor like 5)
- TWIST1 (twist family bHLH transcription factor 1)
- WRNIP1 (WRN helicase interacting protein 1)
